Organism: Macaca mulatta
Source: Gene Ontology annotations
Aspect: cellular component
Evidence codes: IBA biological aspect of ancestor; IEA electronic annotation

Genes annotated directly (6):
- AURKA (aurora kinase A): part of, IBA
- AURKB (aurora kinase B): part of, IBA; IEA
- H9H3J4: part of, IBA
- CDCA8 (cell division cycle associated 8): part of, IBA; IEA
- BIRC5 (baculoviral IAP repeat containing 5): part of, IBA
- INCENP (inner centromere protein): part of, IBA; IEA

GO term: chromosome passenger complex
A eukaryotically conserved protein complex that localizes to kinetochores in early mitosis, the spindle mid-zone in anaphase B and to the telophase midbody. It has been proposed that the passenger complex coordinates various events based on its location to different structures during the course of mitosis. Complex members include the BIR-domain-containing protein Survivin, Aurora kinase, INCENP and Borealin.
Identifier: GO:0032133
Synonyms: chromosomal passenger complex; CPC complex
Parent terms: is a microtubule associated complex
